Organism: Canis lupus familiaris
Source: Gene Ontology annotations
Aspect: biological process
Evidence codes: IBA biological aspect of ancestor; IEA electronic annotation

Genes annotated directly (6):
- DPH5 (diphthamide biosynthesis 5): involved in, IEA
- DPH7 (diphthamide biosynthesis 7): involved in, IBA; IEA
- DPH2 (diphthamide biosynthesis 2): involved in, IEA; IBA
- OVCA2 (OVCA2 serine hydrolase domain containing): involved in, IEA; IBA
- DPH6 (diphthamine biosynthesis 6): involved in, IEA
- DPH3 (diphthamide biosynthesis 3): involved in, IEA; IBA

GO term: protein histidyl modification to diphthamide
The modification of peptidyl-histidine to 2'-(3-carboxamido-3-(trimethylammonio)propyl)-L-histidine, known as diphthamide, found in translation elongation factor EF-2. The process occurs in eukaryotes and archaea but not eubacteria.
Identifier: GO:0017183
Synonyms: peptidyl-diphthamide anabolism from peptidyl-histidine; peptidyl-diphthamide biosynthetic process from peptidyl-histidine; peptidyl-diphthamide formation from peptidyl-histidine; peptidyl-diphthamide synthesis from peptidyl-histidine
Parent terms: is a protein modification process
